# regulation of protein deacetylation

Organism: Homo sapiens
Source: miEAA, miRPathDB GO Biological process mature

microRNAs (15):
hsa-miR-125a-5p, hsa-miR-126-3p, hsa-miR-127-3p, hsa-miR-140-5p, hsa-miR-182-5p, hsa-miR-185-5p, hsa-miR-205-5p, hsa-miR-29b-3p, hsa-miR-31-5p, hsa-miR-378a-3p, hsa-miR-422a, hsa-miR-574-3p, hsa-miR-663a, hsa-miR-664a-3p, hsa-miR-6820-5p
